ZNF324 (zinc finger protein 324)
Homo sapiens, ChEA3 tissue library, circulatory

Content: genes co-expressed with the factor in samples of this tissue

Co-expressed genes (300):
TIGD5, ZNF646, BRD1, ZNF584, ZNF324B, ZSWIM3, BRPF1, QRICH2, ELL, AMBRA1, PHRF1, PPP1R3F, WDR25, NAIF1, EVC2, PPP1R37, ZNF79, SLC26A1, TSSC4, SBF1, PLEKHF1, NELFA, ZNF425, RBM14-RBM4, RP11-45M22.4,
RPUSD2, GAK, UBE2O, IRF2BP1, KLHL25, TBC1D29P, DIDO1, MIB2, GCC1, P4HTM, CACTIN, UNC93B1, OSBPL5, HIC2, LRRC24, RPTOR, ZNF839, ZNF746, KDM4B, POLR3E, PTCHD3P1, HEXIM2, MIGA2, NUDT18, RAB40C,
GPSM1, TSSK5P, ZNF696, ZNF526, HSD11B1L, HGS, ITPKC, ZKSCAN4, BRF1, ZNF517, TRIM35, FBXW5, RNF31, ZNF48, IFT140, CTDP1, FBXO31, RPS11P5, KATNIP, ZNF71, TMEM121, TRMT44, LZTR1, STRIP1, ARHGEF18,
ANKRD24, CAPN10, ZNF205, AARS2, CYP2T1P, ZBTB17, DGKQ, PLCH2, LRRC14, DNAJC5, ME3, WDR81, TTC38, KIFC3, ZFP41, PWWP2B, ZBTB42, CCDC142, LRRC27, SNAPC4, ESRRA, RP11-331F4.4, KCNV2, NFKBIL1, SBNO2,
USP19, GPT, TNIP2, CAMSAP1, POLG, FBXL14, APBB1, ATRIP, TCAF1P1, CEP164, LRSAM1, PLEC, USP20, NOXA1, ACTL10, TBC1D3P5, CPLANE2, KLHL26, TMEM250, TRIO, IMPDH1P10, BCAN, RP11-347C12.3, TADA2B, VPS37D,
TOP3B, ZNF672, TBC1D3B, AMER1, PFKL, ZNF316, KLHL11, RP13-128O4.3, TAS1R3, CASTOR2, RRP12, CAPN15, NEURL4, PLK3, GALK1, HPS6, PKN1, SCO2, ZNF497, TTLL11, AP5Z1, HSD17B1, MTCH1, AC005779.2, PYCARD,
ZNHIT2, DAPK3, ARID5A, MOB3C, OSBPL7, APBA3, FAM131A, PPP1R26, CLEC16A, BEND3P3, ZFYVE28, MED26, HAGHL, TUBGCP2, MAU2, ZZEF1, EXOC7, SNAP47, GTF3C1, RP11-111F5.5, ZNF653, PDLIM4, RP11-1212A22.1, AC007279.2, ARFRP1,
RP11-927P21.7, PARS2, C19orf44, ARMC5, IPPK, PPAN-P2RY11, PHOSPHO1, NUDT16L1, FZR1, ZFYVE27, BICD2, AL513412.1, TG, RP11-514P8.6, ZNF500, PLEKHM2, KRTAP5-2, RFLNA, ECSIT, DNAH1, INTS5, ZBTB7B, RPL13AP20, PCDHGC4, ANKS3,
GNRHR2P1, JMJD4, NEURL2, ADAMTS13, FLNA, GCN1, ZBTB48, AP5B1, EVI5L, PELI3, PAOX, SDCBP2, FAM50B, ZNF282, CLXN, AC010642.2, ABHD16A, ZSCAN20, RASL10A, DNAJA3, TEKTIP1, DGCR8, IQCE, TRIM3, MOB2,
ZNF335, LMTK1, COMT, TRAPPC5, CBY3, GTF2F1, AEN, CUL9, NUS1P1, LSM12P1, ASMTL, ABHD6, IGFALS, FLYWCH1, RP11-793I11.1, CARD9, AXIN1, TCF3P1, INCA1, RNF40, RNF216, CASTOR1, ATG2A, IFITM5, KIF1C,
ZSCAN2, SLC35G6, SND1, RP11-98J23.2, AC093724.2, SELENOO, TSNARE1, EPOP, STOML1, APBA2, CBARP, C11orf91, SLC12A4, ABCB9, DUSP8, TIMM29, AIP, ABCC10, TMX2-CTNND1, RP11-231C14.6, HTRA2, KLHL18, INO80B, ZXDC, IZUMO4,
TPRN, EME2, ZNF133, MBD1, AP3D1, ATG4B, MROH1, ALOX12, MAP3K10, ABCD1, POLM, RP11-178C3.8, DRICH1, ZBTB45P1, SNPH, DEXI, STX1A, PEX10, NPLOC4, RP11-235E17.2, ZSWIM8, PGS1, RP11-599B13.6, STX16-NPEPL1, ZBED1
